Organism: Mus musculus
Source: Mouse Genome Informatics, Mammalian Phenotype annotations of single-gene genotypes

Genes whose perturbation gives this phenotype (33):
- Atad3a (ATPase family, AAA domain containing 3A): Atad3a<Gt(E118D03)Wrst>/Atad3a<Gt(E118D03)Wrst> PMID:23372768
- Cdh1 (cadherin 1): Cdh1<tm2Kem>/Cdh1<tm5(Cdh2)Kem> PMID:17138661; Cdh1<tm3.1Mpst>/Cdh1<tm3.1Mpst> PMID:22479204
- Cdx2 (caudal type homeobox 2): Cdx2<tm1Fbe>/Cdx2<tm1Fbe> PMID:15788452
- Cenpa (centromere protein A): Cenpa<tm1Khac>/Cenpa<tm1Khac> PMID:10655499
- Cherp (calcium homeostasis endoplasmic reticulum protein): Cherp<em1(IMPC)J>/Cherp<em1(IMPC)J>
- Cr1l (complement C3b/C4b receptor 1 like): Cr1l<tm1Hmo>/Cr1l<tm1Hmo> PMID:10642554
- Cul3 (cullin 3): Cul3<tm1Jro>/Cul3<tm1Jro> PMID:10500095
- Dut (deoxyuridine triphosphatase): Dut<em1Bgv>/Dut<em1Bgv> PMID:30987342
- Exosc2 (exosome component 2): Exosc2<em1(IMPC)J>/Exosc2<em1(IMPC)J> PMID:37940010
- Gmnn (geminin): Gmnn<Gt(XT0615)Wtsi>/Gmnn<Gt(XT0615)Wtsi> PMID:16847348
- Hba (hemoglobin alpha chain complex): Hba<th-J>/Hba<th-J> PMID:7589805
- Il11ra1 (interleukin 11 receptor subunit alpha 1): Il11ra1<tm1Gos>/Il11ra1<tm1Gos> PMID:9679067
- Kansl3 (KAT8 regulatory NSL complex subunit 3): Kansl3<em1(IMPC)J>/Kansl3<em1(IMPC)J> PMID:38769918
- Klf5 (Kruppel-like transcription factor 5): Klf5<tm1Yfk>/Klf5<tm1Yfk> PMID:18983969
- Mcrs1 (microspherule protein 1): Mcrs1<tm1.1(KOMP)Vlcg>/Mcrs1<tm1.1(KOMP)Vlcg> PMID:31671403
- Med20 (mediator complex subunit 20): Med20<em1(IMPC)J>/Med20<em1(IMPC)J> PMID:30571656
- Nbn (nibrin): Nbn<tm1Zqw>/Nbn<tm1Zqw> PMID:14612522
- Ndufa13 (NADH:ubiquinone oxidoreductase subunit A13): Ndufa13<tm1Xc>/Ndufa13<tm1Xc> PMID:15367666
- Pikfyve (phosphoinositide kinase, FYVE type zinc finger containing): Pikfyve<tm1.2Ashi>/Pikfyve<tm1.2Ashi> PMID:21349843
- Polr1d (polymerase (RNA) I polypeptide D): Polr1d<em1(IMPC)J>/Polr1d<em1(IMPC)J> PMID:33022126
- Ptpn11 (protein tyrosine phosphatase, non-receptor type 11): Ptpn11<tm5Bgn>/Ptpn11<tm5Bgn> PMID:16516835
- Rbbp4 (retinoblastoma binding protein 4, chromatin remodeling factor): Rbbp4<em1(IMPC)Mbp>/Rbbp4<em1(IMPC)Mbp> PMID:32285100
- Rpain (RPA interacting protein): Rpain<em1(IMPC)J>/Rpain<em1(IMPC)J>
- Scfd1 (Sec1 family domain containing 1): Scfd1<em1(IMPC)Tcp>/Scfd1<em1(IMPC)Tcp>
- t (t-complex): t<w73>/t<w73> PMID:1003077
- Taf5 (TATA-box binding protein associated factor 5): Taf5<em1(IMPC)J>/Taf5<em1(IMPC)J> PMID:38593904
- Thoc3 (THO complex 3): Thoc3<em1(IMPC)J>/Thoc3<em1(IMPC)J>
- Trim28 (tripartite motif-containing 28): Trim28<chatwo>/Trim28<chatwo> PMID:22110054
- Zc3h4 (zinc finger CCCH-type containing 4): Zc3h4<em1(IMPC)Mbp>/Zc3h4<em1(IMPC)Mbp> PMID:33246328
- Zfp830 (zinc finger protein 830): Zfp830<tm1Cota>/Zfp830<tm1Cota> PMID:15988037
- Znhit1 (zinc finger, HIT domain containing 1): Znhit1<em1(IMPC)J>/Znhit1<em1(IMPC)J> PMID:39194072
- Znhit2 (zinc finger, HIT domain containing 2): Znhit2<em1(IMPC)J>/Znhit2<em1(IMPC)J> PMID:39194072
- Zpr1 (ZPR1 zinc finger): Zpr1<tm1Rjd>/Zpr1<tm1Rjd> PMID:15767679

Further genes annotated to more specific terms (124):
- Smad4 (SMAD family member 4)
- Csde1 (cold shock domain containing E1, RNA binding)
- Mecr (mitochondrial trans-2-enoyl-CoA reductase)
- Pou2f1 (POU domain, class 2, transcription factor 1)
- Cdkn1c (cyclin dependent kinase inhibitor 1C)
- Bmp5 (bone morphogenetic protein 5)
- Fbxl5 (F-box and leucine-rich repeat protein 5)
- Terf1 (telomeric repeat binding factor 1)
- Fzr1 (fizzy and cell division cycle 20 related 1)
- Gab3 (growth factor receptor bound protein 2-associated protein 3)
- Tead4 (TEA domain family member 4)
- Ptbp1 (polypyrimidine tract binding protein 1)
- Nup93 (nucleoporin 93)
- Asb4 (ankyrin repeat and SOCS box-containing 4)
- Dnm1l (dynamin 1-like)
- Ppp1r8 (protein phosphatase 1, regulatory subunit 8)
- Tfap2c (transcription factor AP-2, gamma)
- Met (met proto-oncogene, receptor tyrosine kinase)
- Pmm2 (phosphomannomutase 2)
- Arnt (aryl hydrocarbon receptor nuclear translocator)
- Egfr (epidermal growth factor receptor)
- Mdfi (MyoD family inhibitor)
- Nodal (nodal growth differentiation factor)
- Prl4a1 (prolactin family 4, subfamily a, member 1)
- Csnk2b (casein kinase 2, beta polypeptide)
- Atp2b1 (ATPase, Ca++ transporting, plasma membrane 1)
- Frs2 (fibroblast growth factor receptor substrate 2)
- Map2k1 (mitogen-activated protein kinase kinase 1)
- Lonp1 (lon peptidase 1, mitochondrial)
- Brca1 (breast cancer 1, early onset)
- Fen1 (flap structure specific endonuclease 1)
- Pparg (peroxisome proliferator activated receptor gamma)
- Ssb (small RNA binding exonuclease protection factor La)
- Pdcd7 (programmed cell death 7)
- Mga (MAX gene associated)
- Lamb1 (laminin B1)
- Trrap (transformation/transcription domain-associated protein)
- Cdk12 (cyclin dependent kinase 12)
- Senp2 (SUMO/sentrin specific peptidase 2)
- Pnpla6 (patatin-like phospholipase domain containing 6)
- Rangap1 (RAN GTPase activating protein 1)
- Erf (Ets2 repressor factor)
- Tfdp1 (transcription factor Dp 1)
- Vps4b (vacuolar protein sorting 4B)
- Fgfr2 (fibroblast growth factor receptor 2)
- Plac1 (placental specific protein 1)
- Med23 (mediator complex subunit 23)
- Pitrm1 (pitrilysin metallepetidase 1)
- Sall4 (spalt like transcription factor 4)
- Esrrb (estrogen related receptor, beta)
- Cul7 (cullin 7)
- Ddx3x (DEAD box helicase 3, X-linked)
- Syna (syncytin a)
- Elavl1 (ELAV like RNA binding protein 1)
- Ttpa (tocopherol (alpha) transfer protein)
- Txnrd1 (thioredoxin reductase 1)
- Dctn6 (dynactin 6)
- Tsix (X (inactive)-specific transcript, opposite strand)
- Itgb3 (integrin beta 3)
- H13 (histocompatibility 13)
- Sox2 (SRY (sex determining region Y)-box 2)
- Rad54l2 (RAD54 like 2 (S. cerevisiae))
- Alkbh1 (alkB homolog 1, histone H2A dioxygenase)
- Gnl3 (guanine nucleotide binding protein nucleolar 3)
- Dhx9 (DExH-box helicase 9)
- Lama1 (laminin, alpha 1)
- Aurkb (aurora kinase B)
- Hand1 (heart and neural crest derivatives expressed 1)
- Dpm1 (dolichyl-phosphate mannosyltransferase subunit 1, catalytic)
- Hemk2 (HemK methyltransferase 2, ETF1 glutamine and histone H4 lysine)
- Evx1 (even-skipped homeobox 1)
- Eomes (eomesodermin)
- Ctcf (CCCTC-binding factor)
- Mapk1 (mitogen-activated protein kinase 1)
- Rtel1 (regulator of telomere elongation helicase 1)
- Nubpl (nucleotide binding protein-like)
- Rybp (RING1 and YY1 binding protein)
- Denr (density-regulated protein)
- Tlk2 (tousled-like kinase 2 (Arabidopsis))
- Thbd (thrombomodulin)
- Cxxc1 (CXXC finger protein 1)
- Prdm1 (PR domain containing 1, with ZNF domain)
- Pbrm1 (polybromo 1)
- Rptor (regulatory associated protein of MTOR, complex 1)
- Mfn2 (mitofusin 2)
- Dnmt3l (DNA methyltransferase 3-like)
- Egln1 (egl-9 family hypoxia-inducible factor 1)
- Ets2 (Ets proto-oncogene 2, transcription factor)
- Recql4 (RecQ protein-like 4)
- Ncoa6 (nuclear receptor coactivator 6)
- Ehmt2 (euchromatic histone lysine N-methyltransferase 2)
- Socs3 (suppressor of cytokine signaling 3)
- Nrbp1 (nuclear receptor binding protein 1)
- Med1 (mediator complex subunit 1)
- Epcam (epithelial cell adhesion molecule)
- Smad2 (SMAD family member 2)
- Gt(ROSA)26Sor (gene trap ROSA 26, Philippe Soriano)
- Snx13 (sorting nexin 13)
- Mapk14 (mitogen-activated protein kinase 14)
- Eny2 (ENY2 transcription and export complex 2 subunit)
- Chm (CHM Rab escort protein)
- Elf5 (E74-like factor 5)
- Mtor (mechanistic target of rapamycin kinase)
- Spint1 (serine protease inhibitor, Kunitz type 1)
- Vps53 (VPS53 GARP complex subunit)
- Birc5 (baculoviral IAP repeat-containing 5)
- Hgf (hepatocyte growth factor)
- Kdm6a (lysine (K)-specific demethylase 6A)
- Gnpnat1 (glucosamine-phosphate N-acetyltransferase 1)
- Fhip1a (FHF complex subunit HOOK interacting protein 1A)
- Prim1 (DNA primase, p49 subunit)
- Smchd1 (SMC hinge domain containing 1)
- Itgb7 (integrin beta 7)
- Pcgf6 (polycomb group ring finger 6)
- Krt8 (keratin 8)
- Prl8a2 (prolactin family 8, subfamily a, member 2)
- Cops2 (COP9 signalosome subunit 2)
- Ldoc1 (regulator of NFKB signaling)
- Gab1 (growth factor receptor bound protein 2-associated protein 1)
- Bptf (bromodomain PHD finger transcription factor)
- Nf2 (neurofibromin 2)
- Osbp (oxysterol binding protein)
- Enpp2 (ectonucleotide pyrophosphatase/phosphodiesterase 2)
- Syde1 (synapse defective 1, Rho GTPase, homolog 1 (C. elegans))

Phenotype: abnormal trophectoderm morphology
any structural anomaly outermost layer of cells in the blastodermic vesicle, which will develop into the trophoblast layer and then contact the endometrium and take part in establishing the embryo's means of nutrition
Identifier: MP:0005028
Parent terms: is a abnormal blastocyst morphology; is a abnormal parietal yolk sac morphology
Child terms with annotated genes: abnormal polar trophectoderm morphology (36); abnormal mural trophectoderm morphology (106); absent trophectoderm (12)
